Organism: Homo sapiens
Source: Enrichr library PFOCR Pathways 2023
Set type: genes read from a pathway figure of a published paper
Resource: https://pfocr.wikipathways.org/

Genes (9):
- CFTR (CF transmembrane conductance regulator)
- CYP4B1 (cytochrome P450 family 4 subfamily B member 1)
- FURIN (furin, paired basic amino acid cleaving enzyme)
- N4BP2 (NEDD4 binding protein 2)
- PLXNA4 (plexin A4)
- SMAD3 (SMAD family member 3)
- TGFB1 (transforming growth factor beta 1)
- TGFB2 (transforming growth factor beta 2)
- ZEB2 (zinc finger E-box binding homeobox 2)

Gene set: PMC5799794 F1
Study: PMC5799794
